Pathway: BIOCARTA_CXCR4_PATHWAY
Species: Rattus norvegicus
Database: MSigDB C2, Enrichment Map gene sets
Note: members projected from human orthologs

Genes (18):
- Bcar1 (BCAR1 scaffold protein, Cas family member)
- Crk (CRK proto-oncogene, adaptor protein)
- Cxcl12 (C-X-C motif chemokine ligand 12)
- Cxcr4 (C-X-C motif chemokine receptor 4)
- Gnaq (G protein subunit alpha q)
- Hras (HRas proto-oncogene, GTPase)
- Map2k1 (mitogen activated protein kinase kinase 1)
- Mapk1 (mitogen activated protein kinase 1)
- Mapk3 (mitogen activated protein kinase 3)
- Nfkb1 (nuclear factor kappa B subunit 1)
- Pik3c2g (phosphatidylinositol-4-phosphate 3-kinase, catalytic subunit type 2 gamma)
- Pik3r1 (phosphoinositide-3-kinase regulatory subunit 1)
- Plcg1 (phospholipase C, gamma 1)
- Prkca (protein kinase C, alpha)
- Prkcb (protein kinase C, beta)
- Ptk2b (protein tyrosine kinase 2 beta)
- Raf1 (Raf-1 proto-oncogene, serine/threonine kinase)
- Rela (RELA proto-oncogene, NF-kB subunit)
